# prognosis

Organism: Homo sapiens
Source: Harmonizome dataset GeneRIF Biological Term Annotations
Set type: biological term
Association: gene-biological term associations from literature-supported statements describing functions of genes
Measurement: association by literature curation

Genes (1553):
AAAS, ABCA1, ABCA4, ABCB1, ABCB4, ABCC1, ABCC2, ABCC4, ABCG2, ABI1, ABL1, ABO, ACE, ACE2, ACKR1, ACOT8, ACSM3, ACTR3, ACVR1C, ACVRL1, ADAM10, ADAM17, ADAM19, ADAM8, ADAM9,
ADAMTS13, ADAR, ADIPOQ, ADIPOR1, ADM, ADRA1B, ADRA2C, ADRB1, ADRB2, AFAP1L2, AFP, AGER, AGO1, AGO2, AGR2, AGTR1, AGTR2, AHNAK, AHR, AICDA, AJAP1, AKAP12, AKR1B10, AKT1, AKT2,
AKT3, ALCAM, ALDH1A1, ALDOA, ALK, ALPL, AMH, ANG, ANGPT1, ANGPT2, ANLN, ANO1, ANPEP, ANXA2, ANXA5, AOC3, APAF1, APC, APEX1, APLN, APOA1, APOE, APP, AQP1, AQP3,
AQP4, AQP5, AR, AREG, ARF1, ARF6, ARG2, ARHGAP35, ARHGDIA, ARHGDIB, ARID1A, ARL6IP5, ARRB1, ARRB2, ASAH1, ASCL1, ASL, ASPH, ASPM, ASXL1, ATAD2, ATAD3A, ATF3, ATG4A, ATM,
ATN1, ATOH1, ATP2A2, ATP7B, ATRAID, ATRX, AURKA, AXL, B2M, B4GALNT1, B4GALT3, BAALC, BABAM2, BACH2, BAD, BAG1, BAG3, BAG4, BAK1, BAP1, BATF2, BAX, BCAR1, BCHE, BCL2,
BCL2A1, BCL2L1, BCL2L11, BCL3, BCL6, BCL6B, BCRP1, BCYRN1, BDNF, BECN1, BGN, BIN1, BIRC2, BIRC3, BIRC5, BIRC6, BLM, BLTP2, BMAL1, BMI1, BMP2, BMP4, BMPR1A, BMPR1B, BNIP3,
BPIFA1, BRAF, BRCA1, BRCA2, BRD7, BRF2, BRIP1, BRMS1, BSG, BTG1, BTG3, BTLA, C1QBP, C4B, C5AR1, C5AR2, CA12, CA9, CACNA1F, CADM1, CALCA, CALCRL, CALU, CAMSAP1, CAP1,
CAPN10, CAPZA1, CARD18, CASP3, CASP8, CASP8AP2, CASP9, CASR, CAV1, CAV2, CBL, CBS, CBX7, CCAR2, CCDC7, CCL11, CCL2, CCL20, CCL3, CCL3L1, CCN1, CCN2, CCN3, CCN4, CCN5,
CCN6, CCNA2, CCNB1, CCNB2, CCND1, CCND2, CCND3, CCNE1, CCNG2, CCR5, CCR6, CCR7, CD109, CD151, CD163, CD1A, CD1E, CD2, CD226, CD24, CD274, CD276, CD28, CD33, CD34,
CD38, CD4, CD40, CD40LG, CD44, CD46, CD47, CD5, CD63, CD80, CD82, CD86, CD9, CDC20, CDC25B, CDC25C, CDC6, CDC73, CDCA8, CDH1, CDH13, CDH17, CDH2, CDH3, CDK14,
CDK2AP1, CDK3, CDK4, CDK5, CDK5R1, CDK6, CDK8, CDKN1A, CDKN1B, CDKN1C, CDKN2A, CDKN2B, CDR2, CDT1, CDX2, CEACAM1, CEACAM5, CEACAM6, CEBPA, CEBPB, CEMIP, CENPF, CENPH, CFL1, CFTR,
CHAF1B, CHD1L, CHGA, CHI3L1, CHIT1, CHRNA3, CHST15, CHUK, CIP2A, CKB, CKMT1B, CKS1B, CKS2, CLDN1, CLDN10, CLDN7, CLIC1, CNGB3, CNN1, CNR1, COL18A1, COL1A1, COL3A1, COL4A3, COL7A1,
COP1, COPS5, CP, CPB2, CR1, CRBN, CREB1, CRIPTO, CRKL, CRLF2, CRP, CSE1L, CSF1, CSF2, CSF2RB, CSF3, CSF3R, CSPG4, CST3, CSTA, CTAG1B, CTCF, CTCFL, CTHRC1, CTLA4,
CTNNA1, CTNNB1, CTNNBIP1, CTNND1, CTSL, CTTN, CUL1, CX3CR1, CXCL10, CXCL12, CXCL13, CXCL16, CXCL5, CXCL8, CXCR2, CXCR4, CXCR5, CXXC4, CXXC5, CYP1A1, CYP2C19, CYP2D6, CYP2E1, CYP3A5, DAB2IP,
DACH1, DAPK1, DAXX, DCC, DDC, DDR1, DDR2, DDX39A, DEK, DELEC1, DIABLO, DICER1, DIO3, DIXDC1, DKC1, DKK1, DLK1, DLL1, DLL4, DLX4, DNM1L, DNMT1, DNMT3A, DNMT3B, DOK2,
DPYD, DRD2, DSG1, DSG3, DUSP1, DUSP9, DUT, DYRK2, DYSF, E2F3, E2F5, EBAG9, ECE1, ECE2, ECT2, EDIL3, EDNRA, EDNRB, EEF1A2, EFEMP1, EFNA1, EFNA4, EFNB1, EGF, EGFL7,
EGFL8, EGFR, EGLN1, EGLN2, EGLN3, EHD1, EIF3A, EIF3B, EIF4E, EIF4EBP1, EIF4G1, EIF6, ELANE, ELAVL1, ELF1, ELOC, EMSY, EN1, ENG, ENO2, ENPEP, EP300, EPAS1, EPB41L3, EPCAM,
EPHA2, EPHA3, EPHA7, EPHB6, EPHX1, EPHX3, EPOR, EPPIN, EPS8, ERBB2, ERBB3, ERBB4, ERCC1, ERCC2, ERCC4, ERCC5, ERCC6, ERG, ERO1A, ERRFI1, ESM1, ESR1, ESR2, ETS1, ETV1,
ETV4, ETV6, EZH2, EZR, F2, F2R, F3, F8, FABP1, FABP3, FABP4, FABP7, FADD, FAP, FAS, FASLG, FASN, FBXW7, FCGBP, FCGR1A, FCGR1BP, FCGR2A, FCGR3A, FER1L4, FERMT2,
FGF10, FGF19, FGF2, FGF23, FGF7, FGF9, FGFBP1, FGFR1, FGFR2, FGFR3, FGFR4, FHIT, FIP1L1, FIS1, FLOT2, FLT1, FLT3, FLT4, FOLH1, FOLR1, FOSL1, FOXA1, FOXC1, FOXC2, FOXF2,
FOXJ1, FOXM1, FOXO1, FOXO3, FOXP1, FOXP3, FRAT1, FSCN1, FSCN2, FSTL5, FUT2, FUT3, FUT8, FXYD5, FZD1, FZD4, G3BP1, G6PD, GAB1, GABARAPL1, GABRE, GADD45A, GALNT3, GALNT6, GAPDH,
GART, GAS5, GAS6, GATA2, GATA3, GATA4, GBP1, GDF9, GDNF, GFER, GHRL, GINS1, GJA1, GJB2, GLI1, GLO1, GMNN, GNAO1, GNB3, GNG7, GNMT, GNRH1, GNRH2, GNRHR, GOLM1,
GOLPH3, GPC3, GPR34, GPRC5D, GPT, GPX3, GPX4, GRB2, GREB1, GRIA2, GRM4, GRN, GRP, GSC, GSK3B, GSN, GSTM1, GSTM3, GSTP1, GSTT1, GUCY2D, GZMB, H2AX, H2BC15, H3-4,
HAVCR2, HAX1, HBA1, HBB, HBEGF, HDAC1, HDAC2, HDAC3, HDGF, HEY1, HFE, HGF, HIC1, HIF1A, HLA-A, HLA-B, HLA-C, HLA-DQB1, HLA-E, HLA-F, HLA-G, HLTF, HLX, HMGA2, HMGB1,
HMGB2, HMMR, HNF1B, HNF4A, HNRNPA2B1, HNRNPUL1, HOMER1, HORMAD2, HOTAIR, HOXA11, HOXA13, HOXA5, HOXA7, HOXA9, HOXD13, HPN, HPSE, HRAS, HRH1, HSP90AA1, HSP90AA2P, HSP90AB1, HSPA4, HSPA4L, HSPA5,
HSPB1, HSPB8, HSPD1, HTATIP2, HULC, HUS1, HVCN1, ICAM1, ICOS, ID1, ID2, ID4, IDH1, IDH2, IDO1, IER3, IFNG, IGF1, IGF1R, IGF2, IGF2BP3, IGFBP2, IGFBP3, IGFBP6, IGFBP7,
IKZF1, IL10, IL12A, IL12B, IL13, IL15, IL17A, IL17F, IL18, IL1B, IL1R1, IL1RN, IL2, IL21, IL23R, IL2RA, IL33R, IL36A, IL3RA, IL4, IL5, IL6, IL6R, IL7, IL7R,
ILK, ING1, ING3, ING5, INHA, INHBA, INPPL1, IQGAP1, IQSEC1, IRF4, IRF5, IST1, ITGA3, ITGA4, ITGA5, ITGA6, ITGAM, ITGAV, ITGB1, ITGB2, ITGB3, ITGB6, ITIH4, JAG1, JAK2,
JAK3, JUNB, JUP, KAT2B, KAT6A, KCNC3, KCNH1, KCNH2, KCNJ2, KCTD10, KCTD12, KDM1A, KDM3B, KDM5A, KDM6A, KDR, KEAP1, KIF11, KIF26B, KIF2C, KIF5B, KIFC1, KIFC2, KISS1, KISS1R,
KIT, KL, KLF4, KLF6, KLF8, KLK10, KLK11, KLK12, KLK14, KLK15, KLK3, KLK6, KLK7, KLK8, KMT2A, KMT2D, KNG1, KPNA2, KRAS, KRT10, KRT17, KRT18, KRT19, KRT20, KRT5,
KRT6A, KRT75, KRT8, L1CAM, LAMA3, LAMC1, LAMC2, LAMP3, LAPTM4B, LASP1, LATS2, LBP, LCN2, LDHA, LDHB, LEF1, LEP, LETMD1, LGALS3, LGMN, LGR5, LIF, LIMS1, LIN28A, LIN28B,
LLGL1, LMNA, LMO2, LOXL2, LPA, LPL, LRIG1, LRIG3, LRP1, LRRFIP1, LTA, LTO1, LZTS1, MACC1, MACROD1, MAD2L1, MAGEA3, MAGEA4, MAGI1, MAL, MALT1, MAP1LC3A, MAP1LC3B, MAP2K4, MAP2K5,
MAP3K7, MAP4K4, MAPK1, MAPK14, MAPK3, MAPKAPK2, MAPT, MARCKS, MASP2, MB, MBL2, MCAM, MCL1, MCM2, MCM5, MCM6, MCM7, MCRS1, MDK, MDM2, MDM4, MECOM, MEG3, MEIS1, MEN1,
MET, MFAP5, MFGE8, MGAT5, MGMT, MIA, MICA, MIF, MIG7, MIIP, MIR100, MIR106B, MIR107, MIR10B, MIR124-1, MIR1246, MIR125A, MIR125B1, MIR126, MIR130A, MIR132, MIR133A1, MIR135A1, MIR135B, MIR138-1,
MIR139, MIR141, MIR146A, MIR149, MIR150, MIR155, MIR15A, MIR16-1, MIR17, MIR17HG, MIR181A1, MIR181A2, MIR181B1, MIR182, MIR183, MIR187, MIR18A, MIR196A1, MIR196A2, MIR196B, MIR199A1, MIR200A, MIR200C, MIR205, MIR20A,
MIR21, MIR210, MIR214, MIR22, MIR221, MIR224, MIR23B, MIR24-1, MIR25, MIR29A, MIR301A, MIR31, MIR32, MIR320A, MIR338, MIR340, MIR34A, MIR367, MIR375, MIR378A, MIR429, MIR452, MIR499A, MIR628, MIR650,
MIR885, MIR9-1, MIR9-2, MIR9-3, MIR99A, MIR99B, MIRLET7F1, MIRLET7F2, MKI67, MKNK1, MLANA, MLH1, MLLT1, MLLT3, MME, MMP1, MMP11, MMP12, MMP13, MMP14, MMP19, MMP2, MMP26, MMP3, MMP7,
MMP8, MMP9, MN1, MNX1, MOK, MPO, MS4A1, MSH6, MSI1, MSI2, MSLN, MSN, MST1R, MSX2, MTA1, MTAP, MTDH, MTHFR, MTOR, MTSS1, MUC1, MUC15, MUC16, MUC4, MUC5AC,
MUCL1, MUM1, MUTYH, MVP, MXI1, MYBL2, MYBPC1, MYBPC3, MYC, MYCL, MYCN, MYH7, MYH9, MYL2, MYO9B, MYOD1, MZB1, NACC1, NAMPT, NANOG, NBN, NCAM1, NCOA1, NCOA2, NCOA3,
NCR1, NCR2, NCR3, NDC80, NDRG1, NDRG2, NDRG4, NECTIN4, NEDD9, NEFH, NEK2, NELFB, NELL1, NES, NEWENTRY, NF2, NFE2L2, NFKB1, NFKBIA, NFYC, NGFR, NHERF1, NKD1, NKX2-1, NKX3-1,
NLRP7, NME1, NME4, NNAT, NNMT, NOB1, NODAL, NOS2, NOS3, NOTCH1, NOTCH2, NOTCH3, NOVA1, NPBWR1, NPHS2, NPM1, NPPB, NPRL2, NQO1, NQO2, NR0B1, NR0B2, NR1H4, NR2F2, NR4A2,
NR4A3, NRAS, NRBP1, NRCAM, NRG1, NRP1, NRP2, NSD1, NT5E, NTN1, NTRK1, NTRK2, NTS, NUAK1, NUCLEOLIN, NUMB, NUP98, NUPR1, OGG1, OGT, OIP5, OLFM4, OPA1, OPRK1, OSBPL5,
OSM, OTC, P2RY8, PABPC1, PAEP, PAFAH1B1, PAK1, PAK2, PAK6, PARK7, PARP1, PARP6, PAWR, PAX3, PBK, PBRM1, PBX2, PBX3, PCDH17, PCDH8, PCLAF, PCNA, PDCD1, PDCD1LG2, PDCD4,
PDCD5, PDCD7, PDE4DIP, PDGFA, PDGFB, PDGFRA, PDGFRB, PDLIM4, PDPK1, PDPN, PEA15, PEBP1, PECAM1, PELP1, PER1, PER2, PER3, PF4, PFN1, PFN2, PGC, PGF, PGK1, PGM1, PGR,
PHB1, PICK1, PIGR, PIK3CA, PIK3CD, PIK3CG, PIM1, PIN1, PINX1, PIP, PIP5K1C, PITX2, PIWIL1, PKM, PLA2G2A, PLA2G7, PLAT, PLAU, PLAUR, PLCD1, PLK1, PLPP5, PML, PMP22, PNCK,
PNKD, PNPLA3, PODXL, POLB, POLE, POLK, POLQ, PON1, POR, POSTN, POU2F1, POU5F1, PPARD, PPARGC1A, PPBP, PPIAL4E, PPM1D, PPP1R13B, PPP1R13L, PPP2R2B, PPP4C, PRAME, PRDM16, PRDX1, PRDX3,
PRKCA, PRKCI, PRKD1, PRKD2, PRKDC, PRL, PRNP, PROCR, PROM1, PRPH2, PRRX1, PRSS3, PRSS8, PSCA, PSMA3, PSMB9, PSMD10, PSMD9, PSME3, PTCH1, PTEN, PTGER1, PTGS1, PTGS2, PTH,
PTK2, PTK2B, PTK6, PTK7, PTN, PTP4A3, PTPRC, PTPRM, PTPRN, PTPRO, PXN, PYCARD, PYGB, QKI, QSOX1, RAB27B, RAB38, RABGEF1, RAC1, RAD21, RAD51, RAD52, RAN, RANBP2, RARB,
RASSF1, RB1, RBBP8, RBL2, RBM3, RBX1, RDH12, RDX, RECK, REG1A, REG1B, REG4, RELA, REN, REPS2, RET, RETN, REV3L, RFK, RGS2, RGS5, RHBDD2, RHOA, RHOC, RHOH,
RIN1, RING1, RIOX2, RLN2, RNF7, ROBO1, ROBO2, ROCK1, ROCK2, ROR2, RORA, RPE65, RPS19, RPS6KA3, RPS6KB1, RPS6KB2, RRAS2, RRM1, RRM2, RRM2B, RSF1, RUNX1, RUNX1T1, RUNX3, RYR3,
S100A1, S100A11, S100A4, S100A6, S100A7, S100A8, S100A9, S100B, S100P, S1PR1, SAFB, SAFB2, SALL4, SATB1, SCAF1, SCARA3, SCGB2A2, SCGB3A1, SCIN, SDC1, SEC14L1, SELE, SELENBP1, SELPLG, SEM1,
SEMA3B, SEMA3F, SEMA4D, SEMG1, SENP5, SEPTIN9, SERPINA1, SERPINB1, SERPINB2, SERPINB3, SERPINB4, SERPINB5, SERPINE1, SERPINF1, SETBP1, SETD7, SF3B1, SFN, SFTPA1, SFTPD, SGK1, SGK3, SGTA, SHC1, SHF,
SHH, SIRPA, SIRT1, SIRT2, SIRT3, SIRT7, SIX1, SKP2, SLC12A6, SLC19A1, SLC1A5, SLC22A2, SLC25A4, SLC28A1, SLC29A1, SLC2A1, SLC2A3, SLC34A2, SLC39A6, SLC3A2, SLC40A1, SLC5A1, SLC5A8, SLC6A4, SLC7A11,
SLC7A5, SLIT2, SMAD1, SMAD2, SMAD3, SMAD4, SMAD6, SMAD7, SMARCB1, SMG1, SMYD2, SNAI1, SNAI2, SNCG, SND1, SNRPN, SNX10, SOCS1, SOCS2, SOCS4, SOCS6, SOD2, SOD3, SOX17, SOX18,
SOX2, SOX4, SOX7, SOX9, SP1, SPAG5, SPARC, SPARCL1, SPDEF, SPHK1, SPHK2, SPINK1, SPINT1, SPINT2, SPOP, SPP1, SQSTM1, SRA1, SRC, SRD5A2, SRI, SRRT, SRXN1, SSTR2, ST14,
ST2, ST6GALNAC1, STARD13, STAT1, STAT3, STAT5A, STAT6, STC1, STC2, STEAP1, STIL, STK4, STMN1, STOML2, STUB1, SUGT1, SULF1, SULF2, SYK, SYP, TACSTD2, TAFAZZIN, TAGLN, TAPBP, TBC1D7,
TBX21, TBX4, TBX5, TBXT, TEAD4, TEK, TERF2, TERT, TES, TET2, TFAP2A, TFAP2B, TFAP4, TFE3, TFF1, TFF3, TFRC, TGFA, TGFB1, TGFBI, THBD, THBS1, THBS2, THPO, THRB,
TIA1, TIAM1, TIMELESS, TIMM17A, TIMP1, TIMP2, TIMP3, TJP1, TK1, TLR2, TLR3, TLR4, TLR7, TLR9, TLX3, TMEM25, TMEM8B, TMEM97, TMPRSS11A, TMPRSS2, TMPRSS4, TNC, TNF, TNFAIP6, TNFRSF10A,
TNFRSF10B, TNFRSF11A, TNFRSF11B, TNFRSF13B, TNFRSF18, TNFRSF1A, TNFRSF1B, TNFRSF6B, TNFSF10, TNFSF11, TNK2, TNNI3, TNNT2, TOP1, TOP2A, TOP3B, TOX3, TP53, TP53AIP1, TP53BP1, TP53BP2, TP63, TP73, TPO, TPSAB1,
TREM1, TRIB3, TRIM24, TRIM28, TRPC3, TSG101, TTK, TTR, TUBB3, TUSC1, TWIST1, TWIST2, TXN, TXNL1, TYMP, TYMS, UBE2I, UBE2S, UBE4B, UCHL1, UCHL5, UGCG, UGT2B15, UHRF1, ULBP2,
URGCP, USP22, UTS2R, VASH1, VCAN, VDR, VEGFA, VEGFC, VEGFD, VHL, VIL1, VIM, VMP1, VRK1, VSNL1, VTCN1, VWF, WAS, WASF1, WASF2, WASL, WFDC2, WIF1, WIPF1, WNT1,
WNT5A, WNT7A, WRAP53, WRN, WT1, WWOX, XDH, XIAP, XPA, XPC, XPO1, XRCC1, XRCC3, XRCC4, YAP1, YBX1, YWHAG, YWHAQ, ZAP70, ZBTB33, ZDHHC2, ZEB1, ZEB2, ZFP36, ZFX,
ZNF148, ZNF217, ZNF703
